Henipavirus nipahense: curated Gene Ontology annotations
Source: UniProt-GOA
Evidence codes: EXP inferred from experiment; IDA direct assay; IEP expression pattern; IMP mutant phenotype; IPI physical interaction; ISS sequence or structural similarity

amyloid fibril formation (biological process, GO:1990000)
- P/V/C (Protein W): involved in, IDA PMID:35055108

membrane fusion involved in viral entry into host cell (biological process, GO:0039663)
- F (Fusion glycoprotein F0): involved in, IDA PMID:17251577
- G (Glycoprotein G): involved in, IDA PMID:17251577

negative stranded viral RNA replication (biological process, GO:0039689)
- L (RNA-directed RNA polymerase L): involved in, IDA PMID:14993656
- P/V/C: involved in, IDA PMID:14993656
- N (Nucleoprotein): involved in, IDA PMID:14993656

negative stranded viral RNA transcription (biological process, GO:0039697)
- L: involved in, IDA PMID:14993656
- P/V/C: involved in, IDA PMID:14993656
- N: involved in, IDA PMID:14993656

protein stabilization (biological process, GO:0050821)
- P/V/C: involved in, IMP (has input UniProtKB:Q04323) PMID:29769705; involved in, IPI with UniProtKB:Q04323 PMID:29769705

symbiont-mediated suppression of host innate immune response (biological process, GO:0052170)
- P/V/C: involved in, IEP PMID:29769705

symbiont-mediated suppression of host receptor-mediated signal transduction (biological process, GO:0075111)
- P/V/C: involved in, IEP PMID:29769705

symbiont-mediated suppression of host type I interferon-mediated signaling pathway (biological process, GO:0039502)
- P/V/C: involved in, IDA PMID:29769705; involved in, IEP PMID:29769705

GTPase activity (molecular function, GO:0003924)
- L: enables, ISS

identical protein binding (molecular function, GO:0042802)
- G: enables, IPI with UniProtKB:Q9IH62 PMID:18488039

molecular adaptor activity (molecular function, GO:0060090)
- P/V/C: enables, EXP PMID:25108352
- N: enables, EXP PMID:21317293; enables, EXP PMID:22881220

protein binding (molecular function, GO:0005515)
- M (Matrix protein): enables, IPI with UniProtKB:Q9UPY3 PMID:28904190
- P/V/C: enables, IPI with UniProtKB:Q9IK92 PMID:25108352; enables, IPI with UniProtKB:Q16531 PMID:28972216; enables, IPI with UniProtKB:Q04323 PMID:29769705
- G: enables, IPI with UniProtKB:O35393 PMID:18632560; enables, IPI with UniProtKB:P52799 PMID:18488039; enables, IPI with UniProtKB:P52799 PMID:28904190
- N: enables, IPI with UniProtKB:Q9IK91 PMID:25108352; enables, IPI with UniProtKB:Q9IK91 PMID:21317293

host cell cytoplasm (cellular component, GO:0030430)
- P/V/C: located in, IDA PMID:29769705; is active in, IDA PMID:29769705

host cell nucleus (cellular component, GO:0042025)
- M: located in, EXP PMID:21085610

host cell plasma membrane (cellular component, GO:0020002)
- F: located in, EXP PMID:26059400
- M: located in, EXP PMID:17005661; located in, EXP PMID:21085610; located in, EXP PMID:19000317

virion membrane (cellular component, GO:0055036)
- F: located in, EXP PMID:26059400
